LMTK3 IDG kinase ARCHS4 coexpression
Homo sapiens, Enrichr library ARCHS4 IDG Coexp

Set type: genes whose expression correlates most with the named gene across public RNA-seq samples
Resource: http://amp.pharm.mssm.edu/archs4

Genes (299):
ABCA2, ABHD8, ABR, AC255361.1, ACAP3, ADAM11, ADCY1, ADGRB1, ADGRB2, ADGRL1, ADORA1, AGAP1, AGAP2, AGAP3, AIFM3, AK5, ANKRD24, APBA1, APBA2, APBB1, APC2, APLP1, APP, ARHGDIG, ARHGEF25,
ARHGEF4, ARNT2, ASPHD1, ASPNAT, ATN1, ATP13A2, ATP1A3, ATP1B2, ATP2B2, ATP2B3, ATP6V0E2, ATP9A, ATXN7L3, B3GAT1, B4GALNT4, B4GAT1, BRSK2, BSN, CA11, CABP1, CACNG3, CACNG7, CADM3, CADM4, CALM1,
CALM3, CALY, CAMK2A, CAMK2B, CAMK2N1, CAMKK2, CASKIN1, CCK, CDH22, CDK5R2, CELF3, CELSR2, CEND1, CERS1, CHD5, CHN1, CHRM1, CHST1, CLIP2, CLIP3, CLSTN1, CLSTN3, CNTNAP1, CPLX1, CPLX2,
CRTC1, CTIF, CTNND2, CTXN1, DAB2IP, DCTN1, DDN, DIRAS1, DIRAS2, DLG4, DLGAP1, DLGAP3, DNAJB2, DNAJC6, DNM1, DUSP8, DYNLL2, EEF1A2, ELAVL3, ELFN2, ENO2, EPB41L1, EVI5L, FAIM2, FAM131B,
FAM163B, FAM168A, FAM171A2, FAM219A, FBXO2, FBXO41, GABBR1, GABRD, GALNT17, GAS7, GDI1, GIT1, GNAO1, GNB1, GOLGA7B, GPR162, GPRC5B, GRIK5, GRIN1, GRIN2C, HAPLN4, HCN2, HPCA, HPCAL4, HRH3,
IDS, IGSF8, IQSEC2, IQSEC3, JPH3, JPH4, KBTBD11, KCNA2, KCNC3, KCNH3, KCNJ4, KCNJ9, KCNQ2, KCNS1, KCNT1, KIAA0513, KIF1A, KIF3C, KIF5A, KIF5C, KIFC2, KLC2, KNDC1, LGI3, LHFPL4,
LINGO1, LMTK1, LRRC4B, LRTM2, LY6H, LYNX1, MAG, MAP1A, MAP3K10, MAPK11, MAPK8IP1, MAPK8IP2, MAPK8IP3, MAPRE3, MAPT, MCF2L, MEGF8, MGAT3, MGAT5B, MTSS2, MTURN, NAPB, NCDN, NCS1, NDFIP1,
NDRG2, NDRG4, NGEF, NLGN2, NPTXR, NRGN, NRXN2, NSG2, NXPH3, NYAP1, OLFM1, OPCML, PACSIN1, PALM, PAQR6, PCDHGC5, PCSK1N, PDXP, PDZD4, PHF24, PHYHIP, PI4KA, PIANP, PIP4K2B, PIP5K1C,
PITPNM3, PKD1, PLEKHB1, PNMA3, PNMA8B, PPFIA3, PPFIA4, PPP2R2C, PPP2R5B, PPP3R1, PRKAR1B, PRKCG, PRKCZ, PRRT1, PRRT2, PSD, PSD2, PTGDS, PTPN5, RAB11FIP4, RAB3A, RAB6B, RAP1GAP, RAPGEF4, RASGRF1,
RBFOX1, REEP2, RIMS3, RIMS4, RNF208, RP5-1187M17.10, RPH3A, RUNDC3A, SCAMP5, SCN1B, SCN2B, SEPTIN3, SEPTIN4, SEPTIN5, SEZ6L2, SHANK1, SHC3, SLC12A5, SLC17A7, SLC22A17, SLC25A22, SLC25A23, SLC6A17, SLC6A7, SLC8A2,
SMIM10L2A, SNAP25, SNAP91, SNCB, SNPH, SOHLH1, SPOCK2, SPTAN1, SPTBN2, SPTBN4, SRCIN1, STMN3, STX1A, STX1B, STXBP1, SULT4A1, SV2A, SV2B, SYN1, SYN2, SYNGAP1, SYNGR1, SYNGR3, SYP, SYT1,
SYT11, TAFA5, TEF, THRA, TLE5, TMEM130, TMEM151A, TMEM151B, TMEM59L, TMOD2, TOLLIP, TOM1L2, TPPP, TTBK1, TUBB4A, UNC13A, UNC5A, VAMP2, VSNL1, VSTM2L, VXN, WBP2, YWHAG, YWHAH
